MP_INCREASED_CIRCULATING_BICARBONATE_LEVEL
Mus musculus, MSigDB 2026.2.Mm, Mammalian Phenotype Ontology

elevated concentration of inorganic salts that contain the -HCO3 radical in the circulation, which are an important factor in regulating the pH of the blood

Exact source: MP:0003016

Members (7):
Slc4a4, Slc26a4, Bsnd, Lrba, Oxgr1, Edn2, Cldn17
